TG(18:1(9Z)/22:4(7Z,10Z,13Z,16Z)/20:2n6)
Homo sapiens, Harmonizome dataset HMDB Metabolites of Enzymes

Link: http://www.hmdb.ca/metabolites/HMDB50128
Set type: metabolite
Association: protein-metabolite associations by manual literature curation
Measurement: association by literature curation

Genes (34):
- APOA1 (apolipoprotein A1)
- APOA4 (apolipoprotein A4)
- APOA5 (apolipoprotein A5)
- APOB (apolipoprotein B)
- APOC3 (apolipoprotein C3)
- APOE (apolipoprotein E)
- CD36 (CD36 molecule (CD36 blood group))
- CEL (carboxyl ester lipase)
- CES1 (carboxylesterase 1)
- CETP (cholesteryl ester transfer protein)
- CPT1A (carnitine palmitoyltransferase 1A)
- CPT1B (carnitine palmitoyltransferase 1B)
- CPT2 (carnitine palmitoyltransferase 2)
- DGAT1 (diacylglycerol O-acyltransferase 1)
- DGAT2 (diacylglycerol O-acyltransferase 2)
- LIPA (lipase A, lysosomal acid type)
- LIPC (lipase C, hepatic type)
- LIPE (lipase E, hormone sensitive type)
- LIPF (lipase F, gastric type)
- LIPG (lipase G, endothelial type)
- LPL (lipoprotein lipase)
- MGLL (monoglyceride lipase)
- MOGAT1 (monoacylglycerol O-acyltransferase 1)
- MOGAT2 (monoacylglycerol O-acyltransferase 2)
- MOGAT3 (monoacylglycerol O-acyltransferase 3)
- MTTP (microsomal triglyceride transfer protein)
- P4HB (prolyl 4-hydroxylase subunit beta)
- PLB1 (phospholipase B1)
- PNLIP (pancreatic lipase)
- PNLIPRP1 (pancreatic lipase related protein 1)
- PNLIPRP2 (pancreatic lipase related protein 2 (gene/pseudogene))
- PNPLA3 (patatin like domain 3, 1-acylglycerol-3-phosphate O-acyltransferase)
- PNPLA4 (patatin like domain 4, phospholipase and triacylglycerol lipase)
- SLC27A1 (solute carrier family 27 member 1)
